15896717-Table7
Homo sapiens, Harmonizome dataset GeneSigDB Published Gene Signatures

Study: PMID:15896717
Link: http://genesigdb.org/genesigdb/signaturedetail.jsp?signatureId=15896717-Table7
Set type: PubMedID
Association: gene-PubMedID associations by PubMedID of publication reporting gene signature
Measurement: association by data aggregation

Genes (36):
- BUB3 (BUB3 mitotic checkpoint protein)
- CCNB1 (cyclin B1)
- CCNB2 (cyclin B2)
- CCNC (cyclin C)
- CCND2 (cyclin D2)
- CCND3 (cyclin D3)
- CCNE1 (cyclin E1)
- CCNG1 (cyclin G1)
- CDC20 (cell division cycle 20)
- CDC25B (cell division cycle 25B)
- CDC45 (cell division cycle 45)
- CDK1 (cyclin dependent kinase 1)
- CDK2 (cyclin dependent kinase 2)
- CDK3 (cyclin dependent kinase 3)
- CDK4 (cyclin dependent kinase 4)
- CDK5 (cyclin dependent kinase 5)
- CDKN1A (cyclin dependent kinase inhibitor 1A)
- CDKN1B (cyclin dependent kinase inhibitor 1B)
- CDKN1C (cyclin dependent kinase inhibitor 1C)
- CDKN2A (cyclin dependent kinase inhibitor 2A)
- CETN3 (centrin 3)
- CSK (C-terminal Src kinase)
- DCTN1 (dynactin subunit 1)
- DCTN2 (dynactin subunit 2)
- DDIT3 (DNA damage inducible transcript 3)
- DYNC1H1 (dynein cytoplasmic 1 heavy chain 1)
- GADD45B (growth arrest and DNA damage inducible beta)
- MAD1L1 (mitotic arrest deficient 1 like 1)
- MAD2L2 (mitotic arrest deficient 2 like 2)
- NUDC (nuclear distribution C, dynein complex regulator)
- PLK1 (polo like kinase 1)
- PPP1R15A (protein phosphatase 1 regulatory subunit 15A)
- PRC1 (protein regulator of cytokinesis 1)
- PTTG1 (PTTG1 regulator of sister chromatid separation, securin)
- RAN (RAN, member RAS oncogene family)
- SEPTIN7 (septin 7)
